# JHUEM1 ENDOMETRIUM

Organism: Homo sapiens
Source: Enrichr library Cancer Cell Line Encyclopedia
Set type: genes highly expressed in a cancer cell line relative to other lines
Resource: https://portals.broadinstitute.org/ccle/home

Genes (122):
- ABHD11 (abhydrolase domain containing 11)
- ADAMTS17 (ADAM metallopeptidase with thrombospondin type 1 motif 17)
- ADORA1 (adenosine A1 receptor)
- AFDN-DT (AFDN divergent transcript)
- ANOS1 (anosmin 1)
- APOBEC3F (apolipoprotein B mRNA editing enzyme catalytic subunit 3F)
- ARL15 (ARF like GTPase 15)
- ARL4D (ARF like GTPase 4D)
- ATP2B2 (ATPase plasma membrane Ca2+ transporting 2)
- ATP6V1C2 (ATPase H+ transporting V1 subunit C2)
- BAIAP2 (BAR/IMD domain containing adaptor protein 2)
- CALB2 (calbindin 2)
- CAPN13 (calpain 13)
- CAPS (calcyphosine)
- CASC2 (cancer susceptibility 2)
- CCDC159 (coiled-coil domain containing 159)
- CCNE1 (cyclin E1)
- CCNYL1 (cyclin Y like 1)
- CDKL5 (cyclin dependent kinase like 5)
- CERS4 (ceramide synthase 4)
- CERT1 (ceramide transporter 1)
- CHST6 (carbohydrate sulfotransferase 6)
- CLDN10 (claudin 10)
- CLEC16A (C-type lectin domain containing 16A)
- CLIC5 (CLIC family member 5)
- CPAMD8 (C3 and PZP like alpha-2-macroglobulin domain containing 8)
- CRACDL (CRACD like)
- DIRAS2 (DIRAS family GTPase 2)
- DNAH11 (dynein axonemal heavy chain 11)
- DRC10 (dynein regulatory complex subunit 10)
- ECSCR (endothelial cell surface expressed chemotaxis and apoptosis regulator)
- EDA (ectodysplasin A)
- EMX2 (empty spiracles homeobox 2)
- EMX2OS (EMX2 opposite strand/antisense RNA)
- EPB41L4A-DT (EPB41L4A divergent transcript)
- ERBB4 (erb-b2 receptor tyrosine kinase 4)
- ESPN (espin)
- ETFBKMT (electron transfer flavoprotein subunit beta lysine methyltransferase)
- FAM107A (family with sequence similarity 107 member A)
- FAM187B (family with sequence similarity 187 member B)
- FAT2 (FAT atypical cadherin 2)
- FGF18 (fibroblast growth factor 18)
- FILIP1 (filamin A interacting protein 1)
- GDPD5 (glycerophosphodiester phosphodiesterase domain containing 5)
- GGTA1P
- GLIS3-AS1 (GLIS3 antisense RNA 1)
- GRIN3B (glutamate ionotropic receptor NMDA type subunit 3B)
- GUCY1B1 (guanylate cyclase 1 soluble subunit beta 1)
- HAPLN3 (hyaluronan and proteoglycan link protein 3)
- HDAC11 (histone deacetylase 11)
- HES2 (hes family bHLH transcription factor 2)
- HIGD1A (HIG1 hypoxia inducible domain family member 1A)
- HOXA6 (homeobox A6)
- HOXD1 (homeobox D1)
- IL1R1 (interleukin 1 receptor type 1)
- IL1R2 (interleukin 1 receptor type 2)
- ITIH5 (inter-alpha-trypsin inhibitor heavy chain 5)
- JMJD7 (jumonji domain containing 7)
- KAZN (kazrin, periplakin interacting protein)
- KCNK15 (potassium two pore domain channel subfamily K member 15)
- KCTD1 (potassium channel tetramerization domain containing 1)
- LDHD (lactate dehydrogenase D)
- LEFTY1 (left-right determination factor 1)
- LOC100133311
- LOC100505963
- LOC643783
- LOC731223
- MAL (mal, T cell differentiation protein (MAL blood group))
- MEOX1 (mesenchyme homeobox 1)
- MFGE8 (milk fat globule EGF and factor V/VIII domain containing)
- MINDY2 (MINDY lysine 48 deubiquitinase 2)
- MKNK2 (MAPK interacting serine/threonine kinase 2)
- MOSPD2 (motile sperm domain containing 2)
- MPPED2 (metallophosphoesterase domain containing 2)
- MUC16 (mucin 16, cell surface associated)
- MYH14 (myosin heavy chain 14)
- NECAB3 (N-terminal EF-hand calcium binding protein 3)
- NKX2-8 (NK2 homeobox 8)
- NPAS3 (neuronal PAS domain protein 3)
- OIT3 (oncoprotein induced transcript 3)
- OSBP2 (oxysterol binding protein 2)
- PADI2 (peptidyl arginine deiminase 2)
- PALM (paralemmin)
- PAX8 (paired box 8)
- PDE3A (phosphodiesterase 3A)
- PDGFB (platelet derived growth factor subunit B)
- PEDS1 (plasmanylethanolamine desaturase 1)
- PIK3R3 (phosphoinositide-3-kinase regulatory subunit 3)
- PLEKHG1 (pleckstrin homology and RhoGEF domain containing G1)
- PP14571
- PRIMA1 (proline rich membrane anchor 1)
- RAB3D (RAB3D, member RAS oncogene family)
- RBP4 (retinol binding protein 4)
- RIBC1 (RIB43A domain with coiled-coils 1)
- RNF180 (ring finger protein 180)
- SCGB2A1 (secretoglobin family 2A member 1)
- SERHL2 (serine hydrolase like 2)
- SFTPD (surfactant protein D)
- SLC2A12 (solute carrier family 2 member 12)
- SLC34A2 (solute carrier family 34 member 2)
- SLC4A11 (solute carrier family 4 member 11)
- SLC6A4 (solute carrier family 6 member 4)
- SOCS3 (suppressor of cytokine signaling 3)
- SOD3 (superoxide dismutase 3)
- SOX17 (SRY-box transcription factor 17)
- SP8 (Sp8 transcription factor)
- SPMAP1 (sperm microtubule associated protein 1)
- SPON1 (spondin 1)
- SPRY3 (sprouty RTK signaling antagonist 3)
- THEMIS2 (thymocyte selection associated family member 2)
- TLE6 (TLE family member 6, subcortical maternal complex member)
- TLL2 (tolloid like 2)
- TMED4 (transmembrane p24 trafficking protein 4)
- TNNC1 (troponin C1, slow skeletal and cardiac type)
- TNNI3 (troponin I3, cardiac type)
- TRMT10A (tRNA methyltransferase 10A)
- TSGA10 (testis specific 10)
- UCP1 (uncoupling protein 1)
- ULBP3 (UL16 binding protein 3)
- WNT7A (Wnt family member 7A)
- ZIC5 (Zic family zinc finger 5)
- ZNF423 (zinc finger protein 423)
